haptoglobin binding
Mus musculus, Gene Ontology annotations

Binding to a haptoglobin, any alpha2 globulin of blood plasma that can combine with free oxyhemoglobin to form a stable complex.

Identifier: GO:0031720
Parent terms: is a protein binding
Aspect: molecular function
Evidence codes: ISO sequence orthology

Genes annotated directly: contributes to, ISO (4):
- Hbb-b2 (hemoglobin, beta adult minor chain)
- Hba-a1 (hemoglobin alpha, adult chain 1)
- Hbb-bh2 (hemoglobin beta, bh2)
- Hbb-b1 (hemoglobin, beta adult major chain)
